RPMI-7951
Homo sapiens, Harmonizome dataset Klijn et al., Nat. Biotechnol., 2015 Cell Line Gene Expression Profiles

Human skin malignant melanoma cells that can be ordered from ATCC. This is a hyperdiploid human cell line with the modal chromosome number of 49, occurring in 24% of cells. Polyploid cells occurred at 22%, which is high. Cells are adherent, and were first harvested in 1971 from a metastatic site in a lymph node. (Experimental Factor Ontology, EFO_0005712)

Set type: cell line
Association: gene-cell line associations by differential expression of gene across cell lines
Measurement: gene expression by RNA-seq

High expression (493):
SLC37A2, FKBP1A, PRNP, SUV39H1, CENPB, CAPZB, ITPA, EHD4, BGLAP, AAR2, FKBP1A-SDCBP2, PLP2, VIPR1, SNED1, INMT-MINDY4, NETO2, SPIN2A, TMEM158, EIF4E2, GXYLT2, NRP1, CTSW, GPR68, WNT9A, TRPV2,
MINDY4, ATP13A2, AP2S1, ELK1, YWHAQ, FTSJ1, CDC25B, GPKOW, FAH, DTD1, CCDC102B, WDR45, PLEKHO2, RIN3, VAMP5, MICOS10-NBL1, PLAUR, SH2B3, GLB1L, COX7A1, IFT46, TMEM138, SLC20A1, IP6K1, RNF25,
RBL1, ETHE1, MKKS, TMEM230, PBDC1, NBL1, SNX17, COL6A2, TRMT6, CYTOR, NIBAN2, TMEM115, COL6A1, HPCAL1, MX2, IRAG1, PCDHGA12, TFPT, DTYMK, B9D2, PCDHGB5, ACOT7, SOCS1, PANK2, FRMD4A,
RSU1, ANKRD53, MIR3605, C16orf95, NOSIP, PCOLCE, TSPAN9, PCDHGB4, PCDHGB1, SHQ1, STOML1, CCNB2, SERPINB8, RUVBL2, PCOLCE-AS1, ARPC4, SNTA1, PCDHGA2, PDZD11, HIC1, SOCS5, PCDHGA1, PURB, AP1M1, ELP6,
CTSK, NGEF, PCDHGA7, PCDHGA5, ACER3, LRRFIP2, F2R, PCDHGB3, PCDHGA8, PCDHGA11, SCFD2, TFAP2C, PCDHGA6, ATG16L1, PCDHGB2, POLE4, COMMD1, PCDHGA4, CALM2, TFE3, APMAP, MAD1L1, PCDHGC4, PCDHGA3, APEX2,
AP5S1, PCDHGA10, KNSTRN, TGM2, PCDHGC5, PCDHGA9, MIP, ERAP2, PCDHGB6, LTBP1, TIMP1, TPX2, OLFML2A, CTSB, GAL3ST4, ERCC6L, SMIM29, ARMC9, CLIC4, PCDHGB7, VPS16, EFL1, VDR, SNORD50A, SFXN3,
SNX21, RPAP1, AQP1, TPRKB, EHD2, CCDC22, MMP14, NPAS2, SLC35E4, COPS9, CTSZ, PALM2AKAP2, SSC5D, PRPF18, CAP1, FHAD1, MRPS22, ZNF576, CKAP2L, HM13, SNPH, HRH1, PCDHGC3, KRABD4, ILK,
RFTN1, RP2, CD4, TWF2, CFL1, PSMC4, CD81, AKT1S1, PSMD6, ENG, EIF6, ZEB1, POC1A, ZNF584, ADAMTS4, FAAP24, GSPT2, SHISA5, PHC2, SPATA1, LRRC17, TEX261, MANBAL, ETV1, GBP1,
UBL7, CEP89, KIF3B, LCMT2, ATRIP, BRK1, CD82, METTL6, PLXNA1, TK2, C3orf18, RAET1G, USP4, GEMIN6, DYNLRB1, CIDECP1, LRRN4CL, EMILIN1, SCG5, NOP10, RBPJ, CNIH3, CHN1, MICOS10, NRBP1,
MORN2, LENG1, CCDC85B, PIERCE2, ARF4, CRNKL1, SLIT2, LOC100132272, UQCRC1, YKT6, AEBP1, MT2A, MT1E, SNX8, ZWILCH, CTNNBL1, POTEJ, RGS3, PFN4, SH3BGRL3, POTEI, FAM86DP, EID1, DRAP1, CUL2,
FLT3LG, PODNL1, NSFL1C, KLHDC8B, PMEL, ZNF792, NUP35, AMZ1, SLC25A12, SNX12, LGALS1, RPL23AP7, ERVK3-1, CFAP45, NUDT5, MLANA, GNB5, CCDC71, CLIC1, UBE2Q2, UBA1, ECHDC1, MLH1, PTCHD3P1, UXT,
RRAS, LIMD1-AS1, CARD19, IQSEC2, TMEM131, TIMMDC1, GALK2, IDH3B, FGD5, ARPC4-TTLL3, ADISSP, COL1A1, PARVA, NAA20, CSTF1, PPP2R1A, DMAC2, ROMO1, LOC100507554, CPOX, MMADHC, JOSD2, SMIM3, MFAP1, RCN3,
TMEM43, MIR1825, AURKA, NXT1, TBC1D20, SERINC2, LEO1, CCDC15, RTF2, ACVR1, EMP3, HTR2B, PIPOX, UXT-AS1, LACC1, TGFBR2, CENPQ, SACK1D, ITGB5, KCTD15, TRDMT1, ANPEP, SECTM1, BST1, TSPAN18,
EVA1B, ANGPTL4, ELOF1, MCM8, CENPW, UBOX5-AS1, NOTCH4, HYI, ACOT8, GNAI2, HSPBP1, NECAP2, KIF20A, PSMA2, SNORD17, CHST14, NCBP1, TPCN1, EMC7, RNF24, ATG7, EHD1, LIMD1, CASS4, RNY5,
GRWD1, S100A13, SERPINF1, ACTR1A, SHCBP1, XRN2, TADA3, PGK1, GPN1, SPIN2B, FMNL3, PRAF2, PML, CYB561A3, COPS5, NBDY, RIPOR3, POP4, SAE1, CLDND2, SHROOM2, SH3GL1, DCTN1, POFUT1, HYPK,
HOXA-AS3, UQCC5, CTSL, TEX10, DPH3, DYNLL1, POLR2L, ADGRA2, FBN1, SGO2, GMPR, CHMP1A, PPIB, MRPS11, MORF4L1, LOXL3, TSR2, STX8, CDC123, ZCCHC24, DDX56, ZNF571-AS1, KIN, KANK2, TPM4,
HECW2, NAGK, SNORD18B, CBR3, SYS1, NDUFC2, LCTL, SLC25A34, AHRR, PRC1-AS1, BOC, TMX4, CC2D2A, UNC5B, MAPKAPK3, SEPSECS-DT, RRAGA, GPR3, PDE12, NUDT1, SERPINH1, KIF4A, CENPO, ITGB1BP1, UBE2C,
SLC16A6, EMC4, NT5E, BTD, CBR1, MAVS, NET1, PAPSS2, RBBP9, LITATS1, RARB, EPN1, CCDC25, PFKFB3, VCF2, NKD2, ST3GAL5, KIF23, BACE1, UBOX5, PSMF1, DNAPTP3, DNAAF4, URM1, SHLD1,
PIK3R4, URGCP-MRPS24, RGL1, EGR2, ATP6AP2, WNT5B, RIN1, RPGR, TMEM237, THAP10, SNX22, NDUFC2-KCTD14, LBX2-AS1, TRIOBP, COA1, FAIM, ADAMTS7, ZHX3, SUSD5, ENPP1, KATNBL1P6, FUCA2, TSLIG3A, OSER1, WDR82,
SPARC, DET1, MON1A, CPNE1, PSMD8, PLOD1, GLT8D2, PSMB9, SMIM26, COPS8, WASH7P, TSPAN14, PRKAG1, ZNF599, ZSCAN5B, LPXN, SELENOK, DBNL

Low expression (677):
KIF27, SLC60A1, LOC100506486, LOC100506753, C10orf95, TMEM139, NOXA1, MIR93, CCDC78, MST1, EYS, FAN1, DCST2, SMC5-DT, C2orf15, TAS2R68P, SCARNA16, DNAAF1, GPLD1, IL11RA, SPOCK2, CYP2R1, TAS2R20, KLRA1P, TAFAZZIN,
BCO2, ZNF37BP, MIR647, MT-TG, MT-TH, PKLR, PPP1R26-AS1, GPT, ATAD1, PDE5A, MT-TS2, TMOD4, KANSL1, STPG3, MKRN2OS, RNF44, VPS13A, COL2A1, TTC16, LOC100129924, MALAT1, LOC100506114, MYO15B, FAM199X, SMG1P5,
FAHD2CP, ATP8B5P, MIR4461, PCSK4, MIR1254-1, KIF28P, SNORD97, MDM4, PDXDC2P, MIR590, LOC100130548, SLFNL1, NPIPB3, GGA2, STAG3L2, SECISBP2, NPIPB11, LOC284837, LOC100287497, CTAGE7P, SIRT5, LRP5, RHPN1, DHCR7, PTEN,
LGALSL, GPHRA, LINC01347, ZNF33B, MORN3, CCDC62, ANKRD19P, GSDMB, LUC7L3, CCNI2, TTYH1, KCNMB4, GPAT2, LOC284009, CCT6A3P, JAG2, BTBD8, NUDT14, ARHGAP27P1, LOC100131564, MIR4315-1, AP1G2, LOC100128416, LOC692247, TMC2,
NEB, SREBF1, LTC4S, MBTD1, ZNF767P, NAA25, CYP2D6, KDM3B, NSUN5P1, RHBDL1, ZBTB32, LMNTD2, GGT1, RBM41, IDE, GUSBP15, FLJ38717, LOC400590, SMG1P3, CDC42SE2, PHF2, PMS2P3, DMC1, FKBP5, SNORA84,
ZNF692, LOC644794, ABCA7, LPCAT1, SMIM5, PLIN5, KCTD13, DICER1-AS1, GBA2, MIR641, CELF3, DDX42, FGF18, MT-TL2, DGKE, RAB26, LINC00663, CMTM8, DUS1L, CARNS1, MGAT4A, OCLM, ABCA17P, PLCXD1, RPL23AP64,
SREK1, MIR548AA1, TLK2, ZSCAN32, CKMT2, ZFC3H1, SEC31B, PYCR1, LRRC1, CAMSAP1, LINC01000, GRIN1, CCDC183, ODR4, GUCA1B, ID2-AS1, SLC16A8, PMS2P1, SGSM2, ZNF107, PHYKPL, STAG3L3, KLB, UNKL, PRO0611,
EBLN3P, CCDC57, ACBD4, DICER1, LOC100133331, DCAF7, DENND11, DRC12, LINC02210, ZNF154, MIR3651, PAXBP1, LINC00539, TEX22, ANKHD1-EIF4EBP3, PRSS54, NBR2, FAAH, PRPF39, SOCS7, MDM2, ACRBP, C1QTNF12, FLJ22184, MLXIPL,
LARP1, HYAL1, MARCHF6, MIR3916, CDK18, AFG3L1P, AHSA2P, OBSCN, PAXBP1-AS1, KDM6B, ANKHD1, LOC100288069, CEBPG, BEGAIN, PBLD, LAMP3, PCGF3, GDPD1, SMG1P2, LOC100132287, LOC645513, MIR3153, SPTBN2, CEP95, NEAT1,
GJD3, PLCH2, CCNT2, BAZ2A, SEMA4D, ODAD1, MIF4GD, FOXK2, CAMSAP3, MPP7, ZNF467, PDXDC1, RBBP6, LRSAM1, FAM229A, NSUN2, GIGYF1, SHISAL2B, RTBDN, TCF20, LMTK1, NKPD1, GJA9, IQANK1, TMEM120B,
OFD1, C22orf39, KCNQ1OT1, CYRIB, TEN1-CDK3, KIFC2, PPP1R26, SNAI3, FAM227A, ZIC2, NADSYN1, ARRDC3-AS1, LOC100289230, WNT4, RAPGEFL1, BCL7A, GUSBP11, MFNG, CREBZF, BLTP3A, DDX11-AS1, ZNF782, HEXD, LOC100093631, LOC100129917,
PVRIG, LOC100507250, GMDS-DT, EXPH5, DNASE1, DGKQ, LOC100507520, TMC4, SMPD3, ZNF35, ZC3H11A, CYBC1, CLUHP3, GDPD3, HCN3, ANKRD65, NEK8, MAPK15, COBLL1, C1QTNF3, LRRC8B, PEAR1, UNC5CL, SYNGR2, ANO9,
TOP6BL, HPD, SEL1L3, RICTOR, ALDH5A1, PHKA2, GSE1, AKAP9, BDP1, CIPC, FOXH1, PRRC2C, MIR4258, LCA5L, ZNF652, MAP3K21, CLK2, FCGBP, PCF11, SLC9A3-OT1, CFD, LRBA, LOC100507487, MED13, TRAF4,
RNF208, AXIN1, LINC01176, ZNF280C, CD160, ATP6V1G1, CPE, C1orf35, PPP1R13B, SCAF11, DUOX1, MT-TD, DMTF1, FAM193B, CAPN11, HELZ, DYRK1B, PTP4A3, MIR7-1, THOC2, MIR5047, SCD, LOC283588, AKAP1, TXNDC16,
CAMK1D, EXD3, RGL4, ZDHHC11, LSM12, CDK3, ZNF276, N4BP2, EPN3, TMEM41B, AMPD1, PRUNE1, C8G, NEBL, BMS1P4, GGA3, DENND2D, LMTK3, BPTF, FAM120A2P, PIK3C2A, PILRB, LOC642846, DCUN1D2, PKP2,
NBPF12, LOC100506354, DNAI7, EPB41L4B, SETD6, PBX2, SAXO6, CACNB4, KHDC4, PPM1J, MIR548D1, HIP1R, RUNDC3A, FCSK, NEIL1, ZBTB35, DCAF12, SUDS3, ARVCF, GREP1, TM7SF2, RAC3, SNORD43, POU2F1, SCARNA13,
SUZ12P1, LINC00174, SLC25A39, G6PC3, KAT2A, CASD1, FHIP1A, MYRF, KLHDC9, WWC1, DENND6B, EPB41, ZNF664, LINC00630, GPX2, BRWD1, CNKSR1, LOC100506248, ZFP62, MIR1279, FLVCR1, TMCO6, NBPF11, DDX12P, GPATCH8,
WNK2, PRDM12, ZDHHC17, KMT5C, BTAF1, LARGE2, USP21, CMIP, MT-TS1, MACROD2, WHAMMP1, H2BC20P, ZNF354A, TRUB1, UBE2Q1, LARP1B, SEMA4G, FGD3, ZDHHC11B, ZNF33A, TADA1, GOLGA2P5, SERPINE3, GPD1, RHOF,
WDR90, TBC1D3, ZNF678, VPS13A-AS1, LOC100505951, NBEAL2, CD320, MYSM1, FLJ37201, ADCK5, KREMEN2, NAA40, OLMALINC, ARID3B, NSUN4, EXOC6, SLC23A1, WHAMMP3, CEP290, ZNF500, MAPKAPK5-AS1, LRP5L, ALOX12, ARID4B, MSLN,
KMT2D, HPX, MRS2, PGGHG, FAM222B, HERC2P2, UNK, HDHD3, COASY, ZNF275, USP43, NFXL1, GSDMA, ZFAND1, TBC1D10C, LRIG2, SBK1, LOC100506504, SLC25A25-AS1, NUFIP2, MT-TR, ERG28, MPL, FBXL16, YEATS4,
ANKRD24, SAPCD1, B4GALNT3, PPFIA1, RAD52, SH2D3A, BCL2L15, MIER3, GRHL3, ZNF839, LYG2, NPIPB5, RAB3IP, RALGDS, SDHAP3, SLC38A1, FAM241B, MIR25, ZNF397, SLC34A3, EOLA1-DT, CCNL1, ELOVL7, CHST5, TESMIN,
ABCA12, TMEM94, ALDH2, PNN, CCDC186, CES3, TUBGCP6, YDJC, RDH12, NRN1L, CHKB-CPT1B, LOC728613, RNF32, HIPK3, ZBTB26, SLC37A1, DCAF10, SPDYE3, GRIK5, FBRSL1, GPX1, ZNF721, HOOK2, RPL23P8, COL11A2,
SPATA32, LOC150776, ZCCHC8, ATXN7L3B, FLRT1, MTA1, CHD1, TP53, CFAP263, DIP2B, CHD5, EPB41L5, TNFRSF25, PLA2G12A, CRIPAK, CCHCR1, BRD1, SLC33A2, DNMT3A, CARMIL3, CHKB, LCOR, BRD3, NIPBL, RSKR,
MUC4, SCART1, STAB2, LOC100507131, LOC100128653, FDXR, CDK5RAP3, MT-ND4L, JRK, COMTD1, LOC100653137, ZNF195, MIR4453, MIR4517, RASGRP1, CNOT6, ADAM1A, NPR3, CCDC85C, ACTA1, FBXL8, LARP4, MIR3615, LINC00471, PTP4A1,
LOC155060, PPM1A, LLGL2, GALT, LINC00342, DNASE1L1, F12, MUC3B, FBXW4P1, SNORA1, EPB41L4A, RFNG, ASIC3, AMH, POGZ, ATP8A1, THEM6, ANKMY1, PLXNA3, TSEN54, RNR2, TRIM33, SNRPGP15, UPF3B, HDAC10,
MASP2, KLHL12, ANKRD10-IT1, LHX4-AS1, LINC00482, MOB3B, ARID3C, KMT2C, HMGCS1, NBPF3, CDH26, ADARB1, CDH23, TSSK6, CYP2D7, FAM184B, UBN2, FASN, CFAP126, SRSF11, SACK1E, EFNA3, HSF4, BFSP2, APOOL,
SAMD12, KRAS, LPAR2, CDHR2, LOC389765, SINHCAF, WDR24, DDX11, EP400P1, ARAP2, CRHR1, HSP90AA4P, BIK, TUG1, SMG1, TBC1D30, HSD11B2, KCNN1, NEURL4, PKDREJ, IL18BP, NIPA1, NBPF14, LPCAT3, CASZ1,
CTBP1-DT, CACNA2D2
